# GOBP_PROTEIN_DEGLYCOSYLATION

Organism: Homo sapiens
Source: MSigDB 2026.2.Hs, GO biological process

protein deglycosylation

Members (17):
AGA, AMFR, EDEM1, EDEM2, EDEM3, MAN1A1, MAN1B1, MARCHF6, OGA, RNF103, RNF139, RNF185, RNF5, SYVN1, TRIM13, UGGT1, UGGT2

Exact source: GO:0006517
